Organism: Homo sapiens
Source: Enrichr library Elsevier Pathway Collection
Set type: genes taking part in a curated pathway
Resource: http://www.transgene.ru/disease-pathways/

Genes (14):
SLC34A1, SLC20A1, ATP2B1, PTH, SP1, TRPV6, RXRB, VDR, TRPV5, PTH1R, SLC8A1, SLC34A2, CREB1, GNAS

Gene list: Ca2+/Pi Reabsorption Decline in Kidney in Hyperparathyroidism
